Transcription factor: HOXA5 (homeobox A5)
Species: Homo sapiens
Database: ChEA3 tissue library, colon
Content: genes co-expressed with the factor in samples of this tissue

Co-expressed genes (300):
HOXB5, DCST2, RAPGEFL1, TRPM4, MAST2, D2HGDH, ABR, TLE2, CHAD, VIPR1, CDHR1, EPHA10, MIGA2, ZDHHC7, ULK3, TMEM44, URAD, ANO9, YBX2, LLGL2, CHKA, ME3, PIGZ, ENPP7P11, SPIRE2,
PXMP2, SHROOM1, CDRT4, EGFL8, FGFR3, HIGD2A, BAIAP2L2, CRIPAK, CPT1B, AMN, ENGASE, FAM156B, PILRB, SELENOO, HSD11B2, NEK3, STAP2, SLC6A7, DGKQ, ERBB2, CAMSAP3, ARHGEF16, RP4-635E18.9, ZNF700, NAXD,
ZNF768, RP11-231C14.4, CEP170B, ECHDC2, HDHD3, WASH7P, CCHCR1, RBM10, C19orf18, SLC33A2, SLC45A2, TMEM89, GBA2, PLXNB1, ESRRA, GPT, ACADS, URGCP, DMAP1, RAB40C, CRACR2B, TP53I3, MTATP6P1, MST1L, NR2F6,
CH507-9B2.9, MPND, BDH1, ARHGAP44, REPIN1, MT-ND1, ZNF513, SLC22A5, BTBD6, PPP1R13B, ARHGEF10L, CYP4F12, CH17-5A7.1, IGSF9, BICDL2, ANKRD9, MT-ND3, PGAP3, NADSYN1, RASSF7, HOOK2, NSUN5P2, ADCY6, MUM1, SLC66A2,
HOXA7, AIFM3, GTPBP6, NPIPA7, WASH6P, TNK1, PDE8A, MTMR11, COQ4, ECHS1, PHKG2, MT-CO3, WASHC1, ZACN, HSD17B3, EYA2, TSC2, AMY2B, FASTKD1, ATG4D, WASH2P, CH507-9B2.3, ACADVL, SPACA4, INPP5J,
TPCN1, FO538757.1, PACS2, RAVER2, STARD10, HSF4, RP11-1212A22.4, BEST4, ATG4B, ITPKA, TPRN, MAN2C1, NOXA1, CES3, NPIPB15, MROH3P, PRKCZ, PAQR5, PFKL, PHYKPL, LENG9, IVD, HCN3, FCSK, SSU72,
OVOL1, COX4I1, ENTREP2, ITFG2, AGFG2, HACL2, MPST, MSH5-SAPCD1, NHERF4, MT-CYB, NRARP, LGALS9C, HOXA10, GOLGA2P5, RHOT2, CC2D1A, MTX2, SEPHS2, ZNF219, GAK, GSTK1, MGAT4B, C1orf159, QTRT1, IHH,
TRPV1, CCDC17, YJEFN3, PLEKHA6, LDHD, GLTP, MAMDC4, EXOC3, NPIPA3, ASAP3, IL17RB, ACAD8, KLF4, CKMT1A, TST, LCMT1, METTL25B, ALS2CL, SPRN, SPINT1, COX5A, NPIPB3, SLC25A25, AP4B1, ABO,
KIFC2, OSBPL7, SLC22A23, EPS8L3, HOXB9, MTND1P23, AKAP1, FN3KRP, RCN3, PLEKHH1, ECI1, PLCD1, ZNF703, CTD-2583A14.11, CAMK2N1, MRPS25, SIRT6, P4HTM, NPIPB5, CWH43, CRYBB2, HADH, WNK4, VSIG2, MLXIP,
CRYGS, ERN2, HES2, HMGCS2, KIAA2013, STK11, UCKL1, EXOC3L4, LRP5L, RP4-798A17.5, AKAP8, FASTK, ARL16, AK1, DUSP8, TLE1, IER5, CLK2, RP11-777B9.5, DTX4, ALKBH7, ABCC3, GALNT12, SPMIP4, FAM193B,
UPK3BL1, TRAF4, EME2, REXO1, CDC42BPG, POLR2H, YJU2B, CCNL2, OFD1, PADI2, EIF2B5, PHLDB1, MROH7-TTC4, EDC4, TBC1D3L, SH3GL1P3, ATP2C2, TPRG1L, NPIPA1, MT-CO2, SLC39A5, DAZAP1, RBM6, KAT2A, RP11-552F3.12,
ACAD10, NDUFV1, WASHC2A, WASHC2C, DGCR8, IRF3, CPNE2, RABL6, ERCC5, ADAMTS13, MTCH1, RP11-350E12.4, COQ8A, PMM1, LYPD8, AHSA2P, PI4KAP1, NECAB3, SGK2, RAC1, DQX1, GOT1, UBAC1, CYP4F60P, EDN2
